Organism: Candida albicans SC5314
Source: Gene Ontology annotations
Aspect: biological process
Evidence codes: IBA biological aspect of ancestor

Genes annotated directly (1):
- CAALFM_C601780CA (uncharacterized protein): involved in, IBA

GO term: nitrite transport
The directed movement of nitrite into, out of or within a cell, or between cells, by means of some agent such as a transporter or pore.
Identifier: GO:0015707
Parent terms: is a inorganic anion transport; is a nitrogen compound transport
